Organism: Rattus norvegicus
Source: Alliance of Genome Resources disease annotations
Evidence codes: IEA electronic annotation

Associated genes (1):
- Shoc2 (SHOC2 leucine-rich repeat scaffold protein): implicated via orthology, IEA based on SHOC2 (Hsa), shoc2 (Dre)

Further genes annotated to more specific terms (1):
- Ppp1cb (protein phosphatase 1 catalytic subunit beta)

Disease: Noonan syndrome-like disorder with loose anagen hair
A RASopathy that is characterized by macrocephaly, high forehead, wide-set eyes or hypertelorism, palpebral ptosis, and low-set and posteriorly rotated ears, pluckable, sparse, thin and slow-growing hair, frequent congenital heart defects, darkly pigmented skin with eczema or ichthyosis, short stature and developmental delay.
Identifier: DOID:0080691
Synonyms: Noonan-like syndrome with loose anagen hair
Parent terms: is a RASopathy; is a loose anagen hair syndrome; is a Noonan Like Syndrome
Child terms with annotated genes: Noonan syndrome-like disorder with loose anagen hair 1 (1); Noonan syndrome-like disorder with loose anagen hair 2 (1)
